Organism: Sus scrofa
Source: Gene Ontology annotations
Aspect: molecular function
Evidence codes: IBA biological aspect of ancestor; IEA electronic annotation

Genes annotated directly (2):
- RTN4IP1 (reticulon 4 interacting protein 1): enables, IBA
- NQO1: enables, IEA

GO term: NADH dehydrogenase (quinone) (non-electrogenic) activity
Catalysis of the reaction: NADH + H+ + a quinone = NAD+ + a quinol.
Identifier: GO:0050136
Parent terms: is a NADH dehydrogenase activity; is a NAD(P)H dehydrogenase (quinone) activity
